Transcription factor: HOXA2 (homeobox A2)
Species: Homo sapiens
Database: DoRothEA, low-confidence levels D and E
Confidence scale: A (highest, curated) to E (lowest, predicted from motifs or co-expression)

Confidence E, positive mode of regulation (379):
PRTG, HEG1, POU6F1, KPLCE, TMUB2, NYAP1, PIK3C2A, B3GAT1, PTDSS1, ZC4H2, MAP4K2, RPS25, HOXA9, EAF2, TRIOBP, ADPGK, USP11, OR8D2, PRKCH, ERC2, HOXB5, RAB42, BEGAIN, SFTPC, UBAC2,
MTERF3, USP6NL, KCNT2, FBXO30, HES5, TCAF1, NAT2, MEPE, HOXA4, HOXA6, DMRTA2, PTCD3, ANKRD65, GHITM, GALNT6, PYROXD1, ATP2A1, IPCEF1, PRAMEF12, DHRS12, BACH2, VSIG8, KLHL14, CCDC180, NCOA6,
ZFYVE16, ADCK1, RECK, RNF167, UQCC1, RAB27A, LTK, STAT4, ATP2B1, EGFLAM, EIF2AK4, YME1L1, RTRAF, FAM177B, EDAR, SCN11A, NDUFAF7, TM4SF5, KIR2DL4, LTBP2, C1QTNF9, XAB2, TAGLN3, DEFB103B, COCH,
KATNIP, SVIL, NTRK2, BBS9, TMED7, ENKD1, PIN4, ALPG, GPRC6A, DHRS7, TTLL5, CEP250, DIAPH1, TRAF3IP3, NDRG1, LMO3, SLC46A3, MAP1LC3A, PTK2, CKMT1B, ZFHX3, ACSM1, FBXO42, CYP2R1, EIF3D,
HOXA5, PURG, HOXB6, AKAP8L, CRISP2, RANGAP1, ELP1, ARID1A, TMED7-TICAM2, VIP, WASHC1, DUSP11, ABAT, PCDHGB3, THYN1, POU5F1B, ALPI, MITF, PRB1, ZMAT1, OR5M9, EXOC5, BCAS3, FAM107B, BRSK1,
HK1, EGLN2, PRB2, MRPL18, LYRM1, PPP1R1B, SEPTIN6, H2BC5, LZTS2, SLC38A10, EVL, RRAS, PRSS56, SRM, TENM4, DNAJC6, FRG2B, HEXIM2, SDAD1, POLN, SMR3B, SH3YL1, OR1J4, SH2B1, TACC2,
KNG1, EFCC1, APOBEC3A, CMIP, SGMS2, RNF214, BMPR1B, ATP8A1, DDX11, ATXN1, PHIP, CECR2, TRIM40, ZFP64, SPMIP8, BCR, UBE2D3, ABI3BP, IQSEC1, SOX6, ZNF599, ADAMTS16, APTX, BCAS4, LHFPL2,
ZNF638, CCPG1, CEP85L, METTL2B, SELENOM, PIERCE2, TRAM1L1, ABTB3, HLA-DOB, NT5C3A, APBB1IP, ZNF652, CER1, SMR3A, ZNF853, SGK1, KLHL31, H4C16, TXLNA, RIGI, CSNK1A1, CKAP2, PMCH, RABGAP1L, TRIM4,
LDLRAP1, ORC3, SLC7A13, MGST1, SLC1A6, CELF2, WIPF2, TPCN1, NEDD4L, FOSL2, CASQ1, MRPL38, GPRC5C, PLEKHH1, PCDH1, SUN5, ZNF770, MGAM, PPEF1, HCRT, IFT88, GABRA5, GALNT16, ZC3H13, DAAM2,
ABI1, CSMD3, DYNC1I1, ZNF543, FGFRL1, BRD3, ISCU, SALL4, SART3, SCO1, SLFN12L, CRACDL, RHOT2, ALPP, PITX1, ARHGAP42, SMIM7, SLC39A6, UVRAG, SULT2B1, COL6A5, MMS19, ARHGAP11B, OR13A1, KIAA1143,
HOXA3, BRSK2, AIMP1, METTL2A, CENPH, ZPBP, PCYOX1L, TPCN2, NEUROG1, CLCN5, CKMT1A, CATSPER4, DLL4, C14orf132, CABS1, CLEC4D, PABPN1, SLC22A1, SERPINB9, ELOVL4, PARD3, C16orf78, RXYLT1, FRMD7, THRA,
BANK1, HMX1, ERVW-1, HOXB3, SOX4, ADNP, ELP2, TBK1, PTH2, CERS5, CLDN19, NDNF, ECM2, THAP7, SDK2, PIGV, ZMPSTE24, ARAF, TCP1, GREB1, CXCL13, PTPN12, DONSON, LIX1, TRIM58,
CEP164, KRTAP22-1, DIPK2B, AHCYL2, OAZ3, DENND3, SLU7, PHLDB2, TNFSF18, TRIQK, GNAS, TAF9, ADCY5, CCDC120, TXNIP, CLEC4F, PCP2, S100A2, AOC2, ZNF503, GCNA, TAS2R8, TAS2R41, OR2M2, DOCK6,
SMARCAD1, RBPJ, CYP2B6, GJA4, KRT25, ACAD8, AGRP, PLEKHH3, STK38L, NADK, PRL, PATJ, FRG2, EPHB6, UBE3B, SORBS1, AJUBA, WNT2B, H2AC6, IRF4, CFAP91, PAQR3, PRODH, MIR9-1HG, SLF1,
GC, RNF43, TMED5, HAUS7, SCD, ELAC2, ZIC4, TMEM218, GRIP2, IL19, ZRANB1, ST7, PDHB, MIA2, PCSK7, PALMD, GALT, GLRB, MYOM3, GOLM1, TFAP2A, CFTR, OR10X1, MAPK10, NEURL1B,
GPBP1L1, SELL, LMO1, ARTN
